Organism: Homo sapiens
Source: miEAA, NPInter mature

microRNAs (1):
- hsa-miR-16-1-3p

microRNA set: TMED1
